Organism: Canis lupus familiaris
Source: Gene Ontology annotations
Aspect: biological process
Evidence codes: IEA electronic annotation

Genes annotated directly (2):
- TNF (tumor necrosis factor): involved in, IEA
- IFNG (interferon gamma): involved in, IEA

GO term: positive regulation of vitamin D biosynthetic process
Any process that increases the rate, frequency or extent of a vitamin D biosynthetic process. Vitamin D biosynthesis is the chemical reactions and pathways resulting in the formation of vitamin D, any of a group of related, fat-soluble compounds that are derived from delta-5,7 steroids and play a central role in calcium metabolism. Specific forms of vitamin D include calciferol (ergocalciferol; vitamin D2) and cholecalciferol (calciol; vitamin D3).
Identifier: GO:0060557
Parent terms: is a positive regulation of steroid biosynthetic process; is a positive regulation of vitamin metabolic process; is a regulation of vitamin D biosynthetic process
Regulates: positively regulates vitamin D biosynthetic process
